Organism: Rattus norvegicus
Source: miEAA, GO Annotations indirect mature

microRNAs (1):
- rno-miR-1-3p

microRNA set: connexin complex (GO:0005922)
